Organism: Homo sapiens
Source: Enrichr library Virus-Host PPI P-HIPSTer 2020
Set type: human proteins that interact, or are predicted to interact, with a virus or viral protein
Resource: http://phipster.org/

Genes (45):
- SQSTM1 (sequestosome 1)
- CD8A (CD8 subunit alpha)
- CDK2 (cyclin dependent kinase 2)
- FN1 (fibronectin 1)
- IGSF8 (immunoglobulin superfamily member 8)
- HSPA5 (heat shock protein family A (Hsp70) member 5)
- TERF2 (telomeric repeat binding factor 2)
- STAT1 (signal transducer and activator of transcription 1)
- CTNNB1 (catenin beta 1)
- NPM1 (nucleophosmin 1)
- SRC (SRC proto-oncogene, non-receptor tyrosine kinase)
- YWHAB (tyrosine 3-monooxygenase/tryptophan 5-monooxygenase activation protein beta)
- APP (amyloid beta precursor protein)
- YWHAH (tyrosine 3-monooxygenase/tryptophan 5-monooxygenase activation protein eta)
- UBD (ubiquitin like modifier D)
- BRCA1 (BRCA1 DNA repair associated)
- EZR (ezrin)
- TARS1 (threonyl-tRNA synthetase 1)
- SUMO1 (small ubiquitin like modifier 1)
- ERBB3 (erb-b2 receptor tyrosine kinase 3)
- YWHAG (tyrosine 3-monooxygenase/tryptophan 5-monooxygenase activation protein gamma)
- GRB2 (growth factor receptor bound protein 2)
- TERF1 (telomeric repeat binding factor 1)
- UBC (ubiquitin C)
- YWHAE (tyrosine 3-monooxygenase/tryptophan 5-monooxygenase activation protein epsilon)
- SUMO2 (small ubiquitin like modifier 2)
- YWHAQ (tyrosine 3-monooxygenase/tryptophan 5-monooxygenase activation protein theta)
- B2M (beta-2-microglobulin)
- ATM (ATM serine/threonine kinase)
- EP300 (EP300 lysine acetyltransferase)
- MSN (moesin)
- STAT3 (signal transducer and activator of transcription 3)
- VCAM1 (vascular cell adhesion molecule 1)
- LILRB1 (leukocyte immunoglobulin like receptor B1)
- CSNK2A1 (casein kinase 2 alpha 1)
- ITGA4 (integrin subunit alpha 4)
- ERBB2 (erb-b2 receptor tyrosine kinase 2)
- ENO1 (enolase 1)
- HLA-A (major histocompatibility complex, class I, A)
- SFN (stratifin)
- TRIB3 (tribbles pseudokinase 3)
- YWHAZ (tyrosine 3-monooxygenase/tryptophan 5-monooxygenase activation protein zeta)
- FYN (FYN proto-oncogene, Src family tyrosine kinase)
- EGFR (epidermal growth factor receptor)
- AP2A1 (adaptor related protein complex 2 subunit alpha 1)

Gene set: Norovirus Hu/GII/10037/2009/VNM capsid protein VP1 (gene: VP1)
